Organism: Homo sapiens
Source: TFLink, small-scale evidence

Targets (3):
- CDH1 (cadherin 1): inferred by curator [TRRUST]; PMID 29087512, 22277651
- CDKN1A (cyclin dependent kinase inhibitor 1A): inferred by curator [TRRUST]; PMID 29087512, 22277651
- FZR1 (fizzy and cell division cycle 20 related 1): inferred by curator [TRRUST]; PMID 29087512, 22277651

Transcription factor: LCOR (ligand dependent nuclear receptor corepressor)
